Organism: Xenopus tropicalis
Source: Gene Ontology annotations
Aspect: biological process
Evidence codes: IEA electronic annotation

Genes annotated directly (1):
- cd74 (CD74 molecule): acts upstream of or within, IEA

GO term: protein trimerization
The formation of a protein trimer, a macromolecular structure consisting of three noncovalently associated identical or nonidentical subunits.
Identifier: GO:0070206
Synonyms: protein trimer assembly; protein trimer biosynthesis; protein trimer biosynthetic process; protein trimer formation
Parent terms: is a protein complex oligomerization
